Organism: Homo sapiens
Source: ChEA3 tissue library, endocrine glands
Content: genes co-expressed with the factor in samples of this tissue

Co-expressed genes (300):
ZMYM2, DIXDC1, UST, LPAR1, ZNF638, JAM3, SETP5, FCGR2A, RPL3, HOXB4, GDF7, GNPTAB, HINT3, SCUBE2, PPP1R26P1, TMEM170B, ADORA3, NPM1P14, CTC1, NFIA, HES7, ZNF507, ARHGAP21, H2AC21, ZNF75A,
PCDHGC4, RP11-20I23.1, RP11-345J4.3, HEATR5A, AXIN2, SCAND3, HECTD1, FSD2, LRIG1, KLF9, FHL5, H4C16, AAK1, SNHG32, LIFR, UBR3, RP11-136C24.3, RP13-39P12.2, SP5, HCRTR1, ZNF133, UBAP2, KLC1, SIAE, CDC5L,
ARHGAP20, ADCY9, RP11-632K20.7, ARB2A, ZNF652, EIF4A2, SMURF2, FYCO1, SOS2, CHST8, RTP4, ZYG11B, PDGFRA, DENND11, ADCY3, H2BC21, VSIG8, RAPH1, TMC5, TPPP2, C10orf62, CRB2, TMEM164, BLTP3A, PCDHB14,
STARD13, PPP4R3B, DDX39B, GLT8D2, RP11-536C10.12, TAF1D, GTF2IP9, FZD4, SEMA4D, WDR7, STX17, ANKS1A, CAAP1, MBTPS2, TMEM45B, HMGB3P24, TIMP3, CTD-2554C21.1, FASTKD4, CTD-2535L24.2, USO1, GAS1, SETBP1, RALGAPA1, SESN3,
RANBP3L, FOCAD, ARHGEF40, GNL3, CCAR1, NEMP2, CASP12, AC005154.8, USP19, RABGGTB, ABCD2, ARGFX, C2orf42, PHKB, TFCP2L1, CH17-385C13.2, MAP3K2, RP11-1217F2.9, MIA3, PPP1R1AP1, RP11-286H14.4, FAN1, VWA8, NR2C2, ZNF106,
RP11-74M13.5, NDUFS7, AR, SPPL2B, DMXL1, AC010646.3, RP11-196G11.1, CRPPA, RP11-98H4.1, HERC2P10, SEL1L, ABLIM1, TRIM60P17, TNS1, MAN1A1, KB-67B5.12, MS4A14, DPT, RP11-277E18.2, AC092066.6, TIMP4, PIK3R5, POLI, MED13L, SAP30L,
SLC22A23, SMAD4, LNPEP, FAR1P1, FBXL3, LURAP1, RP1-317E23.6, RP11-420K14.1, PBX1, RHOQP3, ZNF704, AC021106.1, LRFN5, CLOCK, AQP9, ZXDC, H4C5, DPP9, XRCC6P3, DKC1, ARMC12, TEX22, RP1-136J15.5, DENND4C, CSKMT,
ABC13-47656900H15.1, ATRN, TMEM107, SKA2P1, EEF1DP2, ILF2P1, AP1G1, IREB2, TRIM2, RP11-441M10.1, RSPO3, CROCCP4, SLC9C2, RPL21, LAMA2, FHIP2A, GALNT17, CIMIP6, ACACB, ENPP1, CDS2, FAT4, ACOX1, COG5, IRAK3,
PODN, KDR, SNTB2, HERC1, ARID4A, HLF, ESYT2, PLSCR4, RAB1C, C19orf48P, SNX18, RP1-179P9.3, PRRX1, GPC3, LMBRD2, RPL13A, RSL1D1, KLHL22, IP6K3, GASK1A, H3C1, SHC3, WBP1, CERK, ZNF41,
PIK3R4, PRKG1, SPATA6, RALGAPA2, ACVR1C, ARID1B, FBXO42, C1S, RACK1, PLET1, SLC35F5, FAM187B2P, ZBTB7C, TAGLN2P1, NEK8, SVEP1, PDE2A, GLUL, MAP3K8, H3-7, HECTD4, ANGPTL1, ABCF3, EGFLAM, HMCN1,
FAM53B, ZBTB44, USP9X, MRTFB, DNAAF9, CH507-42P11.1, RAB11FIP1P1, COX7C, CTD-3105H18.16, RTL1, CALCRL, SORBS2, SYNE3, SRPX, MTR, VPS13A, STAT5B, LONRF1, NEK1, ERG, TEK, ECM2, ZBED8, FREM1, DYRK1A,
PRDM11, FBLN5, BICRAL, SIN3A, EN2, MEIS3P1, RP11-618P17.4, PCDHB10, NUDT4, ITGA8, PPARGC1A, KLF13, COL4A4, SLMAP, CCDC6, CSNK2A3, NOP53, TACC1, ADD3, ADGRL2, ZFP62, CATSPERE, H6PD, MATN2, TNS3

Transcription factor: RARB (retinoic acid receptor beta)
